Gene list: hsa-miR-133a
Species: Homo sapiens
Database: Harmonizome dataset TargetScan Predicted Nonconserved microRNA Targets
Link: http://www.targetscan.org/cgi-bin/targetscan/vert_70/targetscan.cgi?mirg=hsa-miR-133a
Set type: microRNA
Association: target gene-microRNA associations predicted using nonconserved miRNA seed sequences
Measurement: association by computational motif search

Genes (173):
PDE1C, ZFP1, NFS1, YAF2, DDX31, ZBBX, MPIG6B, MAT2B, KRABD5, ERP44, CXCL11, SCG2, TMEM212, ARL13B, SERBP1, SLC25A38, TOR1AIP2, TMPRSS13, CD200, FUCA1, VWA5A, GNAI3, MED8, GALK2, HPGD,
ARL14, OLIG3, TDRKH, TMEM213, ARFGEF1, TMEM260, SLC6A20, TMEM200B, SKA3, SNCA, SAMD9, CAP2, LRRC49, RUFY3, PRPS2, RSRP1, ERI2, CCNC, CHST8, HEXIM2, ENAH, HMGCLL1, HAVCR2, MS4A8, GLOD5,
GLOD4, RFC3, QPCTL, GPR84, KLRC4-KLRK1, PLEKHA3, KLRK1, CDRT4, ANGPT2, SCARA5, SLCO3A1, SERPINA11, PTPRH, CLLU1, ENPP5, TMPRSS11F, ARPP21, RDH16, NLRX1, GALR1, IFT70A, YBX2, C18orf54, PRAF2, TMCO6,
SAMD5, PROSER3, ZFP28, HORMAD2, ST3GAL3, AOX1, RGS21, FLI1, PLA2G2D, DPP9-AS1, SLC35A2, KCNN4, SEPTIN8, PVR, BICD2, CLDN23, FGF7, FAM156A, FAM156B, SLC45A1, POLR2J, LAMP2, MAEA, CSPG4, GATA2,
RAB29, NHERF4, ADGRA2, PAPLN, CD33, WDR81, EPHA10, GGPS1, MAP3K14, EBF2, PXYLP1, TMEM129, LOC100507462, METTL18, SLC22A31, CAPN7, GOSR2, ZNF497, FERRY3, CSRNP3, MAFF, TRIM44, ADRA2B, WDR33, ZBTB8A,
FSHB, PAPOLB, NCAN, GTF3C3, XXYLT1, NID2, MACO1, CTH, ALPI, SPTLC1, GRTP1, GPR12, KCNK15, BRD4, SQLE, LHFPL4, SEMG1, MROH1, MS4A4A, GEM, SURF4, LGI2, DNAI4, HOXB5, BMP7,
ZNF286B, OLFM4, OSCAR, GSTP1, ACTRT2, CDH3, PRMT2, ZSCAN16, HLA-DOA, CD300LB, PLCL2, SPRR2A, ZNF286A, PTPN3, LYSMD4, SLC35F2, SEMG2, TPM3, KCNA6, GALNT15, KCNJ9, SOX8, SLCO1B3
